Organism: Rattus norvegicus
Source: Gene Ontology annotations
Aspect: molecular function
Evidence codes: IDA direct assay; IEA electronic annotation; ISO sequence orthology

Genes annotated directly (1):
- Fech: enables, IDA PMID:1316128; IEA; ISO

GO term: protoporphyrin ferrochelatase activity
Catalysis of the reaction: heme B (protoheme) + H+ = Fe(2+) + protoporphyrin IX.
Identifier: GO:0004325
Synonyms: ferro-protoporphyrin chelatase activity; protoheme ferro-lyase (protoporphyrin-forming); protoheme ferro-lyase activity; protoheme ferrolyase activity
Parent terms: is a lyase activity
